# maintenance of cell polarity

Organism: Rattus norvegicus
Source: Gene Ontology annotations
Aspect: biological process
Evidence codes: IMP mutant phenotype; ISO sequence orthology

The maintenance of established anisotropic intracellular organization or cell growth patterns.

Genes annotated directly (3):
- Pdlim1 (PDZ and LIM domain 1): involved in, IMP PMID:22659164
- Gsk3b (glycogen synthase kinase 3 beta): involved in, IMP (occurs in hippocampal neuron) PMID:15652487
- Arpc5 (actin related protein 2/3 complex, subunit 5): involved in, IMP PMID:21281821

Genes annotated directly: involved in, ISO (4):
Dst, Atn1, Nckap1l, Dlg5

Further genes annotated to more specific terms (7):
- Crb2 (crumbs cell polarity complex component 2)
- Lhx2 (LIM homeobox 2)
- Llgl1 (LLGL scribble cell polarity complex component 1)
- Nherf1 (NHERF family PDZ scaffold protein 1)
- Pdcd6ip (programmed cell death 6 interacting protein)
- Wdr1 (WD repeat domain 1)
- Wnt11 (Wnt family member 11)

Identifier: GO:0030011
Parent terms: is a establishment or maintenance of cell polarity
Child terms with annotated genes: maintenance of apical/basal cell polarity (7)
